Organism: Saccharomyces cerevisiae S288C
Source: Gene Ontology annotations
Aspect: biological process
Evidence codes: IBA biological aspect of ancestor; IDA direct assay; IMP mutant phenotype

Genes annotated directly (2):
- DAL5 (allantoate permease): involved in, IMP PMID:16429164; IBA
- PTR2 (Ptr2p): involved in, IDA PMID:16096264

Further genes annotated to more specific terms (2):
- GEX2 (glutathione exchanger)
- GEX1 (glutathione exchanger)

GO term: tripeptide transport
The directed movement of a tripeptide, a compound containing three amino acids linked together by peptide bonds, into, out of or within a cell, or between cells, by means of some agent such as a transporter or pore.
Identifier: GO:0042939
Parent terms: is a oligopeptide transport
Child terms with annotated genes: glutathione transport (2); tripeptide transmembrane transport (2)
